# tRNA 3'-end processing

Organism: Xenopus tropicalis
Source: Gene Ontology annotations
Aspect: biological process
Evidence codes: IBA biological aspect of ancestor

The process in which the 3' end of a pre-tRNA molecule is converted to that of a mature tRNA.

Genes annotated directly (1):
- ptcd1 (pentatricopeptide repeat domain 1): involved in, IBA

Further genes annotated to more specific terms (1):
- trnt1 (tRNA nucleotidyl transferase, CCA-adding, 1)

Identifier: GO:0042780
Synonyms: tRNA 3' processing
Parent terms: is a tRNA processing; is a RNA 3'-end processing
Child terms with annotated genes: tRNA 3'-terminal CCA addition (1); mitochondrial tRNA 3'-end processing (1)
